integrin activation
Danio rerio, Gene Ontology annotations

The aggregation, arrangement and bonding together of an integrin, a heterodimeric adhesion receptor formed by the non-covalent association of particular alpha and beta subunits, that lead to the increased affinity of the integrin for its extracellular ligands.

Identifier: GO:0033622
Synonyms: integrin complex activation; integrin complex assembly
Parent terms: is a protein-containing complex assembly
Aspect: biological process
Evidence codes: IBA biological aspect of ancestor

Genes annotated directly (2):
- fermt3a (FERM domain containing kindlin 3a): involved in, IBA
- fermt3b (FERM domain containing kindlin 3b): involved in, IBA
